Gene list: DG(15:0/0:0/22:4n6)
Species: Homo sapiens
Database: Harmonizome dataset HMDB Metabolites of Enzymes
Link: http://www.hmdb.ca/metabolites/HMDB56001
Set type: metabolite
Association: protein-metabolite associations by manual literature curation
Measurement: association by literature curation

Genes (108):
- AGK (acylglycerol kinase)
- AKAP13 (A-kinase anchoring protein 13)
- ARAF (A-Raf proto-oncogene, serine/threonine kinase)
- ARHGAP29 (Rho GTPase activating protein 29)
- ARHGAP45 (Rho GTPase activating protein 45)
- ARHGEF2 (Rho/Rac guanine nucleotide exchange factor 2)
- ARHGEF28 (Rho guanine nucleotide exchange factor 28)
- AWAT1 (acyl-CoA wax alcohol acyltransferase 1)
- AWAT2 (acyl-CoA wax alcohol acyltransferase 2)
- BRAF (B-Raf proto-oncogene, serine/threonine kinase)
- CDC42BPA (CDC42 binding protein kinase alpha)
- CDC42BPB (CDC42 binding protein kinase beta)
- CDC42BPG (CDC42 binding protein kinase gamma)
- CDIPT (CDP-diacylglycerol--inositol 3-phosphatidyltransferase)
- CDS1 (CDP-diacylglycerol synthase 1)
- CDS2 (CDP-diacylglycerol synthase 2)
- CEL (carboxyl ester lipase)
- CHPT1 (choline phosphotransferase 1)
- CIT (citron rho-interacting serine/threonine kinase)
- DAGLA (diacylglycerol lipase alpha)
- DAGLB (diacylglycerol lipase beta)
- DEF8 (differentially expressed in FDCP 8 homolog)
- DGAT1 (diacylglycerol O-acyltransferase 1)
- DGAT2 (diacylglycerol O-acyltransferase 2)
- DGAT2L6 (diacylglycerol O-acyltransferase 2 like 6)
- DGKA (diacylglycerol kinase alpha)
- DGKB (diacylglycerol kinase beta)
- DGKD (diacylglycerol kinase delta)
- DGKE (diacylglycerol kinase epsilon)
- DGKG (diacylglycerol kinase gamma)
- DGKH (diacylglycerol kinase eta)
- DGKI (diacylglycerol kinase iota)
- DGKK (diacylglycerol kinase kappa)
- DGKQ (diacylglycerol kinase theta)
- GAL3ST1 (galactose-3-O-sulfotransferase 1)
- GMIP (GEM interacting protein)
- KSR1 (kinase suppressor of ras 1)
- KSR2 (kinase suppressor of ras 2)
- LIPC (lipase C, hepatic type)
- LIPE (lipase E, hormone sensitive type)
- LIPF (lipase F, gastric type)
- LIPG (lipase G, endothelial type)
- LPL (lipoprotein lipase)
- MOGAT1 (monoacylglycerol O-acyltransferase 1)
- MOGAT2 (monoacylglycerol O-acyltransferase 2)
- MOGAT3 (monoacylglycerol O-acyltransferase 3)
- MYO9B (myosin IXB)
- PCYT1A (phosphate cytidylyltransferase 1A, choline)
- PGS1 (phosphatidylglycerophosphate synthase 1)
- PITPNM1 (phosphatidylinositol transfer protein membrane associated 1)
- PLCB1 (phospholipase C beta 1)
- PLCB2 (phospholipase C beta 2)
- PLCB3 (phospholipase C beta 3)
- PLCB4 (phospholipase C beta 4)
- PLCD1 (phospholipase C delta 1)
- PLCD3 (phospholipase C delta 3)
- PLCD4 (phospholipase C delta 4)
- PLCE1 (phospholipase C epsilon 1)
- PLCG1 (phospholipase C gamma 1)
- PLCG2 (phospholipase C gamma 2)
- PLCH1 (phospholipase C eta 1)
- PLCH2 (phospholipase C eta 2)
- PLCZ1 (phospholipase C zeta 1)
- PLEKHM1 (pleckstrin homology and RUN domain containing M1)
- PLEKHM3 (pleckstrin homology domain containing M3)
- PLPP1 (phospholipid phosphatase 1)
- PLPP2 (phospholipid phosphatase 2)
- PLPP3 (phospholipid phosphatase 3)
- PNLIP (pancreatic lipase)
- PNLIPRP1 (pancreatic lipase related protein 1)
- PNLIPRP2 (pancreatic lipase related protein 2 (gene/pseudogene))
- PNLIPRP3 (pancreatic lipase related protein 3)
- PNPLA2 (patatin like domain 2, triacylglycerol lipase)
- PNPLA3 (patatin like domain 3, 1-acylglycerol-3-phosphate O-acyltransferase)
- PNPLA4 (patatin like domain 4, phospholipase and triacylglycerol lipase)
- PRKCA (protein kinase C alpha)
- PRKCB (protein kinase C beta)
- PRKCD (protein kinase C delta)
- PRKCE (protein kinase C epsilon)
- PRKCG (protein kinase C gamma)
- PRKCH (protein kinase C eta)
- PRKCI (protein kinase C iota)
- PRKCQ (protein kinase C theta)
- PRKCZ (protein kinase C zeta)
- PRKD1 (protein kinase D1)
- PRKD2 (protein kinase D2)
- PRKD3 (protein kinase D3)
- RAF1 (Raf-1 proto-oncogene, serine/threonine kinase)
- RAPGEF2 (Rap guanine nucleotide exchange factor 2)
- RASGRP1 (RAS guanyl releasing protein 1)
- RASGRP2 (RAS guanyl releasing protein 2)
- RASGRP4 (RAS guanyl releasing protein 4)
- RASSF1 (Ras association domain family member 1)
- ROCK1 (Rho associated coiled-coil containing protein kinase 1)
- ROCK2 (Rho associated coiled-coil containing protein kinase 2)
- SGMS1 (sphingomyelin synthase 1)
- SGMS2 (sphingomyelin synthase 2)
- SLC27A1 (solute carrier family 27 member 1)
- STAC3 (SH3 and cysteine rich domain 3)
- TNS2 (tensin 2)
- TRPC3 (transient receptor potential cation channel subfamily C member 3)
- TRPC6 (transient receptor potential cation channel subfamily C member 6)
- TRPC7 (transient receptor potential cation channel subfamily C member 7)
- UNC13A (unc-13 homolog A)
- UNC13B (unc-13 homolog B)
- UNC13C (unc-13 homolog C)
- VAV2 (vav guanine nucleotide exchange factor 2)
- VAV3 (vav guanine nucleotide exchange factor 3)
